# RAD21 HCT116 hg19

Organism: Homo sapiens
Source: Enrichr library ENCODE TF ChIP-seq 2015
Set type: target genes near binding peaks of a transcription factor in ChIP experiments
Resource: http://genome.ucsc.edu/ENCODE/downloads.html

Genes (1972):
TMPRSS9, SEC16A, ZNF438, PLEKHJ1, GDF5, HERC5, PCDHB11, SNAPC5, NABP2, SNAI2, UBE2Q1, IFT27, CDK2AP1, MIR567, TGFB3, NOG, CCR5, STAM2, PIK3CA, MC5R, KREMEN2, FGFBP2, RCOR1, PCBD2, WSCD1,
TMEM51, LANCL3, MOB3B, APEH, PIWIL1, ADSL, LOC100507489, STK32B, GINS4, TRMO, ZFTRAF1, AKR1B15, VNN1, PXN, USF2, KDM7A, CASTOR1, MIR1245B, CSF3, GNAT1, SORT1, ATG13, MAP3K4, GSTA4, LOC100507577,
MIR3131, FMO4, PLCD3, NDUFAF6, RAD51D, ARMC12, LCOR, KLC2, LOC338651, CASKIN1, HPX, MITD1, IL6R, MIR130A, MCIDAS, SUOX, TMEM158, PENK, COL26A1, FGD6, LOC728084, ZBP1, CRY1, MYL12A, MPZL1,
H2AC17, LINC00525, LINC00482, DUSP16, PPP2R5E, BAIAP2L1, PRSS35, CNTNAP3B, WDR18, DUSP5, COL22A1, NES, TFE3, COL8A2, FOXL1, LOC100130987, CATIP, SELL, METTL5, LOC730668, ADCY4, MYOF, HS3ST1, MACF1, MS4A6E,
MIR630, SPIRE1, ULBP3, LRCH1, TRPC3, VNN3P, TMEM229B, QKI, WNT1, UQCC2, SCAI, RNF7, C11orf86, ALDH1A2, SMOC1, LRRTM3, PRAC1, MARCHF7, PARP3, MMP17, RGS9, NECTIN2, HAPLN1, WNT11, DNER,
PHKG1, SPACA4, HS3ST3B1, FIMP1, TRIM54, NFIB, ARL2-SNX15, FTSJ1, LPGAT1, PPP6R2, CEACAM6, LOC100506783, NDUFB3, LOC115110, ASB9P1, RPS19BP1, EVI5L, ABCA1, LINC00612, BOLA3-DT, SDF2L1, GABRQ, SLC7A5, NECTIN1, POLQ,
CALCB, STK17A, GCG, F13B, RPL26, ANKRD20A5P, SAPCD2, FLJ39080, SYNPO2L, GH1, DNAH7, SLC9A7, GGA1, CIB2, ZNHIT2, HES7, LOC100505702, PXDNL, NDUFB7, SH2D3A, DACT1, PDE5A, ANKRD39, STARD10, RNF216P1,
MATCAP1, SOCS2, MIR548Q, MIEN1, TAFA2, CMTM3, POLR1F, CTNNA3, NETO2, PRSS48, ARK2N, UCHL3, MIR638, TLCD1, ADNP, APP, EGR2, NXN, PSMG2, MRPL39, METRN, SEMA6A, ZPBP, MIR4709, PLRG1,
RWDD3, ZFTA, VKORC1, METTL21A, FZD5, SORCS3, SF3A3, PLEKHA6, NPFF, SLC16A11, LOC100190938, SCGB1C1, SLIT3, MCM3, ZDHHC1, ST18, FERMT3, KIAA1671, CEP135, NDUFAB1, C11orf96, GUSBP5, RAET1K, INKA1, ZBBX,
FXN, MIR33B, DPY19L1, DLX3, C1orf220, PWWP3B, PAX2, SORL1, MYLK4, SH3KBP1, LOC284632, SNAPC4, CPED1, SPRR1B, TBC1D4, RTN4R, MGARP, DDX55, MYCN, RGS20, GATA3, STUM, PINX1, CD274, RASSF5,
NRN1L, AADAT, S1PR1, AHCY, TUT1, PPIB, TGM5, RPL18A, DAGLA, LOC730101, TSC22D3, LOC100506474, STK10, BRD8, MEI1, P4HTM, SEMA3G, BLVRB, CR2, POLD4, LRRC45, PGLYRP3, ELAPOR1, SLC2A13, EHD2,
SCNN1G, LOC727710, PCDHGA6, RGS6, PPM1J, PCDHAC1, MIR1227, DDAH1, TPH2, LINC00518, WDR73, KIF14, RALGDS, MIR4695, C3orf36, TP53INP2, NEK8, NCMAP, SYNPO2, PEAR1, TERC, SMIM29, MAP2, PERP, SPDL1,
NOP53, CRYM, LOC646938, ANXA2P2, LINC01621, GDF1, ASB6, VTRNA1-1, KRT83, LOC100306951, FGF7, HTRA3, GDPD1, CDC73, MRM1, MIR4652, PDS5B, MIR4787, SLC23A3, FOXA1, ZFP36L2, KCNH1, ALG10, LIMD2, SFR1,
SNX18, OPN5, PHLPP1, KHNYN, LEMD1, ATP2B4, CCDC144BP, ZNF274, KIF26A, H3P6, RSAD1, MND1, RRP9, TMEM51-AS1, RUNX1, LOC100130855, SARS2, SLC26A6, DMC1, SCRN2, MTX1, LOC338588, TBC1D14, CALB2, SLC38A5,
ERMN, DDAH2, AFTPH, ACE, CBX6, TMED2, GRIN2B, SIK2, GOLT1A, FFAR1, SMCO1, HGFAC, NTRK2, USP42, C1R, JUN, LSM11, TXNRD1, MYO5B, AP4B1, SOD2, GALNT12, PLPP3, HOXD12, METTL25B,
AHNAK2, MIR3167, CDK3, TRIM13, CHCHD10, NEURL3, NOL4L, INTS7, KCND2, BHLHE23, NBN, BASP1-AS1, FIGLA, SEC61A2, MED13, COPZ1, SLC29A3, SMYD5, AGO2, DIAPH1, LOC440461, NANOS2, CNOT4, CCDC80, ASTL,
BASP1, LINC00160, MS4A8, BEST1, XKR9, ADAM17, CIAO1, SLC12A3, FCHO2, NPM3, PCDHB14, GRIN2A, PRICKLE1, SSH2, MIR4253, LOC645431, LOC100132111, VIPAS39, SPEG, PTGR1, LOC100129196, UHRF1, MYH16, EXT2, APOA5,
PEDS1, HIPK2, MIR615, WDR38, CPEB3, LPIN3, TGFA, FSTL4, TMEM106C, MRGPRG-AS1, MIR202, KCNG3, SPACDR, DUSP8, SLC47A2, MELTF-AS1, KBTBD13, TYRO3, ABT1, BICDL3P, SYNM, THBS3, SUDS3, PSORS1C2, PCNP,
NPY4R, BATF2, TMC6, TCP11, PCDHA8, MINDY1, ST3GAL1, LRRC4C, FAM194C, PITPNM1, SLC23A1, SLC39A8, VMO1, IDUA, CDH1, TNNI2, NEK7, NSG2, IKZF2, YOD1, GIMAP5, DOP1A, SLC2A8, GAREM1, ZNF3,
RNF224, DEF6, BCAS4, MAMLD1, ARHGEF12, KCNK5, LOC100506068, ZSCAN20, LGALS12, PLEKHG4, BAZ2A, RPGR, TTLL1, NUGGC, PPIF, RP9, ACKR3, NCOR2, DUSP23, CCN1, ABCC5, MIR449B, KITLG, SNORA41, HBQ1,
PRIM2, CD8A, ATP1B3, MAP6D1, CCND1, ANXA2R, SLC26A5, ELK4, GRIN3B, CD300LB, CSMD3, RASSF3, STAG2, LOC440900, KLK10, NFIL3, LOC158376, CHST2, ATP5F1D, OXTR, MICAL2, PLEC, FRS3, ATP6V0CP3, MIR4443,
MRPS12, DHRS3, PGAP3, TLR3, PCDHGA10, OLFM2, HTR1A, NR4A1, MIR1915, KIF20A, LIX1, RABAC1, TOMM6, RIGI, GADD45B, IKZF3, RASGRP2, DIP2B, TBC1D8, TGM2, DECR1, LMO1, KATNBL1, KIAA1549L, ZC3H10,
HEPACAM2, SOD3, LOC400680, UNKL, GATAD1, LOC729020, FBXO43, CPZ, ASAP2, CDK2AP2, UBE2G1, CHRNE, PCDHA1, ARRB2, ATP7A, SNRPE, DVL1, SCN3A, EPB41L4B, WIF1, COL27A1, ASIC1, PTPRF, VTA1, GIPC3,
ISCU, NPPA-AS1, MIR4757, SLC25A1, KCNE2, LOC100287216, GAB3, NFATC4, IGF2, CPNE8, INHBA, CFAP276, UCHL1, HAPLN3, EPHA1, ICAM1, MIR3671, SLC2A4, CIART, MIR1243, ARPC3, ZDHHC8BP, SDK1, CFLAR-AS1, COG1,
DPAGT1, MAN2A1, MGAT5B, AP3M2, STK31, FYB2, RGS3, AP5B1, SENP3, AIPL1, SART3, C17orf78, HEY1, NAA50, TREX1, FOXS1, ADRM1, DRC12, C1orf52, RBM4B, ITFG2, NQO2, CCDC88C, MMP16, WNT7B,
PPM1F, GIMAP8, IGSF11, TMEM82, GLCE, FOXQ1, FUT8, LOC286467, LOC286190, MIR129-1, INPP4B, MYO1B, CDC26, GNAI3, PPP4R1, MIR4687, LOC100132707, LYSMD3, ECHDC2, ABR, GPX8, TRAPPC5, C1S, ZNF786, RADIL,
LPA, EIF3F, ANKRD36, MAP1LC3C, MORC4, LOC100134229, ADAMTS6, RPRM, IGFBP5, CIMIP5, EP400, MIR4530, TMEM198, LOC153469, AAA1, SEPTIN4, CENPB, LOC144571, LRRC66, KIF26B, STX3, HPD, CCDC85A, MTNR1A, ZNF20,
LOC100289211, SEC14L5, ERCC5, PCDHGB2, LOC375295, ADAMTS16, MIR4739, ABCA15P, RSKR, CD209, ADAP1, ZNF576, DTX4, LOC388630, LOC285548, SATB2, THBD, ABHD6, FBXO28, ATF1, CFAP126, SEMA5B, NECAB2, MRPL4, MIA2,
EFNB2, VTRNA2-1, APBA1, C12orf42, GRK2, CENPS, ENOX1, PSMC3IP, HSD17B14, TEX264, MRGPRX4, MORC2-AS1, LDAF1, DYRK3, MRPL38, VAV2, COX6A1, CENPS-CORT, CNTFR, ZNF771, PPP2CB, SENP3-EIF4A1, TLCD3B, ROR1, H2AZ1,
PDZD9, MIR1181, LOC100507140, MIR1260B, MIR409, EFHD1, ZNF491, MAML2, LIAT1, TMEM184A, S100A9, HNF1A-AS1, ADRA2A, PLCG1, CEMIP2, GAD1, ARHGAP22, PRUNE1, BDNF, PRKG1, SRGAP1, SNORA24, NHLRC1, SH2D4B, ALG10B,
APBB2, MROH5, RRAGA, ARL2, RASGEF1A, SF3A2, BECN1, IMP3, LOC154449, LPCAT4, CLDN2, PCNA, LOC285965, PAFAH2, MARCKS, GALNT16, ZNRF1, SIDT2, SPATA41, EEF2, KLHDC9, NHEJ1, ST8SIA2, LINC00466, CDAN1,
NSG1, GABBR2, CACNA1S, ZNF778, DENND1C, BARX2, ARL4A, MEGF8, JAG1, A2ML1, ARHGEF40, PTPRT, BEX5, MAGEH1, DNM2, ST13P4, MARK2, APBA2, TMPO, LOC100652739, PDRG1, PIGO, N4BP2, ADORA2B, POMK,
WFDC9, DHRS7, MT1DP, COXFA4L3, HINT3, MAP7, NCEH1, KMO, FLJ25758, OMA1, GAREM2, SMIM5, PLCB2, PUM2, ASNSD1, TSLIG3C, EML2, MIR614, LINC00574, MAPK9, POU2F3, ALOX15, CAMK2D, DCTPP1, MIR3925,
TTC33, SLC25A51, IFNG, CNEP1R1, MIR3158-2, TNFAIP8L2-SCNM1, SORCS2, KCNB1, FAM220A, EPHA10, CFP, FAM167B, CDC20B, ERLIN2, H3-3A, NRTN, GRIK2, HOOK2, CEACAM1, MECOM, NEK1, LOC100506421, SOAT1, EPC1, LOC339524,
LTBP1, KIF11, SELENOM, TEX55, FRAS1, ADRA1B, LOC100505478, PTHLH, LOC284837, PSTPIP2, NFASC, CHST7, TNFRSF14, NPR1, NPR2, FOXA2, TMSB15B, ALKBH2, LOXHD1, QDPR, STAMBP, CCDC175, PTH2R, MIR4724, ZNF251,
TBX1, JADE1, CFAP46, SCARNA20, CXCL12, AHCYL1, KCNK15, ZNF639, BCO2, CERS1, TSHR, UBXN8, TBPL2, TMEM161A, CD24, ODAD1, GLTPD2, DCTN6, SMG7-AS1, SLC25A5, ZNF616, MISO1, RBPMS, TLE1, ALCAM,
LOC100127888, MYOCD, DDX47, CFAP52, SLC43A2, PEX5, COMMD2, NOB1, MAP3K5, CERK, FEM1A, LOC113230, RPL6, LOC150935, MAFA, P2RY13, DKK1, SAA3P, CD6, LOC100131096, UBE3D, YTHDF1, TASOR2, BRF2, IER5L,
CARMIL1, EPPIN-WFDC6, PIWIL3, FAM184A, FLT3LG, MIR4677, C11orf16, ARTN, MST1R, LOC339505, NUDT8, TRPC7, UGT1A5, TAF1C, FLVCR2, VAT1, SCGB2A2, PARL, CDKN2B, MIR1247, SMAGP, SLC22A11, ATOSA, LRP11, PCDHA11,
LINC02875, LINC00523, CFI, NFKBIL1, CILK1, GUCY2EP, PCDHGA9, TBC1D10A, MIR4514, TMEM92, C12orf57, STAT6, PIM1, RNF152, SNCG, MIR1322, SLC10A2, VEZT, RBMS3, PAK6, PLK2, LINC01011, LOC400027, FNDC5, OTUD3,
MIR320B1, RBM15B, ZNF700, ADAMTS9, IFT38, MIR3185, GIT1, PLXND1, SLC12A9, DOK2, ATP8B3, LHFPL7, HARBI1, MIR1252, PCDHB10, CDC40, MIR675, CNPY1, MIR759, PCNAP1, MIR449A, TMEM114, MAFB, TEKT4, SLC9C1,
LGI4, ATL1, STRA13, YBX2, TLR6, INSL6, SPINK7, SLC14A2, BAHCC1, EPGN, NRP1, LOC100131138, MGC12916, CCDC73, ITGA1, TMTC2, ZSCAN2, VPS18, CD300LG, ERBB2, WARS1, EPB41L4A-DT, SP1, KIFC2, ADAT1,
NOTUM, DNASE1, PNPLA4, QPCTL, INSR, FCSK, SAT1, JUND, SNORD139, ANKRD18A, INSYN2B, NDST3, MIR708, WNT7A, SNORD83A, SEMA3C, HAO2, RAD9A, FGF20, TMEM121B, GBA3, F2R, C3orf18, ALKBH8, FBXO34,
PCDHGA12, MIR4439, POLDIP3, TCTN3, SOX9, MIR4531, FOXA3, MIR3663, TCAM1P, MPV17, LOC100505658, MLF2, APOBEC1, AOC2, DTL, EPHB3, LOC285375, CNTNAP5, ZBTB39, UNC5CL, RET, MIR4323, RNF41, PHF7, SYMPK,
LOC339666, LINC00339, VTRNA1-2, NUDT19, GLIPR1L1, TRABD2A, HOXC10, VDR, COL16A1, CATSPERG, FAM91A1, CA11, ARMCX6, LOC100507096, RNASE7, C20orf203, NR2F1, PARM1, SHROOM1, COIL, STAG1, NPY1R, PCDHGB7, QTRT1, HTR1E,
RNU4ATAC, LOC100131060, MTERF1, PGLYRP2, PDE11A, UPK2, SEC14L1, CITED2, FLJ45983, EPHB6, DHX8, SNORD111B, PMPCB, LRRC71, FGF19, NCOA7, MIR2277, DNMT3A, ZNF788P, CNNM2, GJC3, CLUL1, CBARP, RBM46, CDK14,
GPRC5B, TIPARP-AS1, RBIS, GRAMD1C, COL1A1, FITM2, LAMC3, SNORD124, UBE2K, ELOA2, BTBD18, RBM17, PCDH1, AHSA1, NMNAT1, TRPM5, POP5, ELF5, DENND2C, BCL11B, RPP25L, MIR1224, CD80, C3orf49, SNHG20,
FBXO7, H19, SYT17, WNK1, CHD9, ASGR1, HCG25, ZAR1L, GLRA2, F5, TIMCC, ATMIN, COXFA4L2, INHBE, GSS, ADAMTS17, DCLRE1B, HAS2, B3GAT2, SMG7, NPBWR1, MIR3128, PTPRU, SPAG1, TFAM,
PROC, BEST4, ISG20L2, PSMD3, FLNB, EPB41L4A, SLC52A3, CRB2, NR2F1-AS1, ITGA10, MIR3158-1, PLA2G1B, YARS2, GRIK4, FLRT3, STEAP1, BBS10, CD14, FES, RAB27A, KRTAP5-5, MIR4672, COMTD1, MEX3B, IL20,
GRPR, MIR21, EEF2K, BCR, NUDT17, PAPPA, FTCD, TLR10, ADRA1D, ATXN1, CCDC42, THBS1, SEPT5-GP1BB, WNT9A, CCR1, OLFML3, RAD51L3-RFFL, PRND, HPCA, SLC26A2, LOC100287177, RERG, RNF24, IGFBP3, ASB16,
DAPK2, VPS36, TMSB15A, ZSWIM7, TNFRSF21, CAPRIN2, RAMP1, MTF2, MRPL30, SLC35E4, NCOA4, COL9A2, CPNE4, RNF126, MIR2861, ZFYVE9, PRSS23, SLC9A4, RTN4RL1, IRGQ, MIR4740, TLN2, ART4, ZMYND10, ANKRD6,
C19orf12, BLTP2, PCDHGA11, CDK9, TBX6, C6orf89, TOPBP1, LRRK1, HYAL2, CA14, SFTPA1, ZNF843, SOST, POLR3B, FXYD7, TM4SF18, LAMC2, MYO10, MTFR1L, MUCL1, CS, LOC440117, GGT7, LINGO1, CREB5,
GORASP2, EID2B, GHRLOS, SEC13, IGFBP4, LIMK2, PLEKHA3, KHK, PPP1R3B, BCL6B, FIBCD1, RAMP2, PRICKLE4, SOX2, ITGA6, ELF3, ECI1, YEATS4, BNIP2, TMT1B, MIR29A, KCND1, CST9, WAPL, CDC37,
CLDN1, RHOC, NUDT3, NPDC1, TRIM69, PCDHA4, SPRY2, HAUS7, LSMEM1, ARL5C, CA2, MIR29B1, ARRDC3, MIR100HG, LETMD1, CIRBP, PRDM16-DT, IRF9, LOC100506385, ARAF, LOC100505549, XTBD1, BSND, ANKLE1, SLC5A5,
TBC1D21, MIR589, SVIL, CASP10, HMGB3P1, ZNF354A, SLC38A8, CXCR1, PCDHGA8, FGF1, ZNF833P, DPYSL5, MIR124-3, SNRPD2, PRAC2, RNU12, LINC00229, RND3, CTTNBP2NL, PDS5A, TNR, TPI1, MAP4K5, TPD52L1, LOC285847,
AP4E1, ACBD4, NFKBIA, HYCC2, B4GALT4, LOC283731, LOC63930, CCDC97, MIR4472-2, TDRD7, LOC100133445, SALL4, FXYD3, KRTAP5-10, SPOCD1, ZFP42, FHOD3, ADAMTS9-AS2, PPL, MC3R, AMZ1, NKAIN2, SFRP4, CHST13, ANGPT1,
LOC100129726, LOC153684, SPP1, WDR25, CDS2, ASF1B, TIPE2, EPOP, CFAP410, PRIMA1, RRM2, LOC727896, TTLL11, LINC02716, TRAPPC3, PRDM8, INSRR, LINC00475, DLX2, RIN2, IDNK, ACSM1, SAMD5, S100A6, GPRC5A,
BHMT, RAB13, CT62, LOC100652770, SLC5A10, TMEM74B, PCDHA10, XXYLT1, PIGZ, LOC284950, CATSPERZ, KCNT1, ZNF114, VCAN, NPR3, INPP5K, MIR22, MAPKBP1, SLC30A5, EEIG2, METAP1, TM7SF3, KAT5, LOC100499194, DDX23,
CRH, ZCCHC9, RPL27, SPATA20, NEDD4L, CARMIL2, ATP5MC2, MIR3960, PCDHB7, DIPK1A, SMCP, PGCKA1, ATP6V0E1, FJX1, KCNQ3, MGC14436, PLK3, OR2A14, LOC100505622, AJAP1, SPTB, MARVELD2, PCDHA12, AMHR2, LOC100507373,
NFATC1, LOC401463, P3H2, MYOG, TMEM95, MYCNOS, MIR3654, DOCK3, MYC, PRPF4, FUCA2, CALB1, ALK, KCNE1, PRDM1, LOC100505666, ABCA10, DTWD2, IFFO1, VSTM2B, KLHDC8B, BCL2L1, LOC285626, GNAI1, MIR3613,
SCN5A, SLC36A1, COL14A1, SDC1, PHF20L1, OR2AE1, SNTA1, SCGB2A1, KCNA2, MIR26A1, MYOM3, GJA1, ANTXR1, APOB, SLC61A1, HRK, LRP10, MIR646HG, CA1, DUSP1, FAM89B, APOA1, SULF2, CDKL4, TSPAN16,
ATXN7L3B, LINC01600, CISH, IHH, PTDSS2, LOC388948, GLOD5, CEACAM5, ZNF746, CASP8, SGPL1, CCDC71L, HDAC10, PCDHA13, EPPIN, PCP4, CITED4, RFPL3, SLC6A4, GGNBP1, MET, AGAP2, SMCO4, SLC27A4, NTMT1,
RGS4, EFNA4, VIP, CLTB, MIR193A, GALNT13, LOC144481, KEL, TNFAIP3, H2BC17, BDH2, IGFBP6, DENR, C12orf56, LACTB2, GASK1B, LOC100128076, IL6, ZNF611, CHSY3, CDH22, STX8, HIC1, UQCC4, BRS3,
EPHA4, STIM1, GRAMD2A, ELOVL4, LRRN3, LOC286186, RNF43, KCNF1, NEMF, FGF8, SRD5A3, CEMIP, DRD1, CTHRC1, PEX26, EXOG, LMOD3, ANKRD17, CRBN, MIR541, MRGPRG, GREB1L, FKBP7, CPNE7, YPEL2,
GLIS2, TSC22D2, ABTB2, PAX9, PARP14, MIR1915HG, SEMA6B, LOC100505978, RRH, SFTPA2, ARHGEF17, C16orf86, RND2, VPS37D, ZGPAT, SIGLECL1, SCN2A, RAB11FIP4, CCL1, FMNL3, HSD17B10, CFAP157, TAFA3, ATL3, FLJ33534,
ANKRD36B, TIMM22, PTPN6, GJB5, MED23, IL36R, FAM221B, TMEM63A, CLSTN2, CFAP251, UBXN1, RUFY4, GDNF, LOC284009, GNPDA1, PPY, MATN2, ROCK1P1, ANKRD31, TAF6L, HIBADH, KLC3, KISS1, COL12A1, LZIC,
EOMES, ATOSB, MIR412, PRDM16, CD96, MIR4505, ARG2, KCTD6, CFAP77, UQCRC2, GADD45G, HSD17B6, MYH7B, CTSO, TMEM127, GPR142, PERM1, KCNK13, CYREN, NDUFAF4, SCAF11, LOC283194, TAS2R38, MIR138-1, PPP1CB,
SYT8, WASF1, TRPM8, CDH24, ZNF219, HEBP2, SLC14A1, AQP7, ZNRD2, STK3, RASD1, MIR369, ZSCAN10, CCDC149, LOC344967, FBXL22, FLNA, KLHDC10, FAM201A, INPP5D, LYN, TBL1X, HES3, NR2F2, TCEA2,
PLCH1, ELAVL3, PCDHB3, ARHGEF16, ALPL, PIM2, COL1A2, MYCL, PCGEM1, GDPD2, CCDC124, NDUFB6, MIR22HG, TOR2A, SPG11, GNAS, GLI1, LSM4, LOC100289019, ZNF763, PLCB1, MYO7A, SRRM4, SNORD126, POLR3E,
AP5S1, MBTPS2, ARHGAP4, GDPD3, NPPC, TFAP2C, EDN1, PHACTR4, LOC389634, LOC339593, NTS, SCG2, PLXNA2, LOC100507194, NOP10, BEND6, C9orf163, CCDC171, TINF2, WFDC10A, KCNA7, HCN2, KISS1R, MIR4500HG, DCAF1,
ZNF185, FOXD2-AS1, MAF, MIR936, PLAC9, MYO1D, ATG16L1, PPARD, FATE1, RGMB, RAI1, PELO, GJD3, FST, RDH5, MAN2C1, LOC100507600, CYP17A1, ENKD1, MIR4536-1, BOLA3, PLXNB3, CEBPB, ARHGAP30, ETS2,
LETM2, SMIM3, PDGFRA, APOE, ISLR2, SH3RF3, ANKRD2, EDAR, CABLES2, ADAMTSL2, MERTK, OPTN, RSPH6A, DNAJB2, TRIB2, ARHGAP27, CCDC110, CHCHD5, CCDC83, RHOF, PLAUR, SNX16, CHPF, TBXAS1, C1QC,
CEP70, LINC02210, PKN1, SERPINE2, CEBPD, PEDS1-UBE2V1, CCL16, ACRV1, LOC100131067, GRK5, SLC60A2, GATA6, IRS2, BMP1, MB, LOC93622, FNDC8, PLXDC1, LGR6, RMC1, TIPARP, HAS3, CUX1, OR4S1, RPP14,
FAT1, IGSF8, HAX1, CYSRT1, MIR101-1, EDEM2, ZNF25, MAN1A1, GPR156, XDH, ELMO3, ANKRD13B, RXFP3, ADAM12, NCKIPSD, SLC4A8, MCM10, AHSG, AMIGO2, NOP2, ATP6V1A, UBE2L6, HEATR3, SPOCK1, SLC25A5-AS1,
LOC100128191, CDON, PADI6, CALHM5, PIP5K1A, HSD3B7, ACSS2, CLU, MIR377, HFM1, SCARA5, SEC31B, MIR3684, DDX18, PIEZO1, PCDH12, NRXN2, MIR1245A, FAM177B, STYK1, NFE2L2, FAM53B, IL12B, CEACAM8, FNTB,
SLC7A7, ANXA9, MIR153-1, TMEM102, ISG15, TOMM40L, MIR449C, SAXO6, SOCS1, ENC1, SSTR5, LOC254100, ZNF665, POLR2J4, UBE2T, MIR769, EPHB1, MIR770, FKBP8, PLCL1, BTBD17, PIGV, PLEKHG2, HNRNPUL1, APMAP,
DDX27, ATP6V1G2, LOC256880, C1QBP, PSMD9, MAPK14, ZBTB45, RPL10A, ABLIM3, R3HCC1, CYP46A1, PINK1, CPS1-IT1, TRAM1, LOC653486, NEK5, IL1RAPL1, SMNDC1, SLC26A10P, LOC731223, QRFP, REPS1, RNF215, TENT5A, ESYT1,
IFT46, PPFIBP2, TNFRSF10D, ELFN2, GMIP, MIR601, TMC7, CXCL1, ADGRB2, MAPKAPK3, CADPS, CEBPE, CD160, LOC641364, DLK2, MIR410, SLC29A4, CDH23, ATN1, LOC100506939, LOC729609, PTPRE, VEGFA, REV1, MARCHF5,
RAD52, PPM1G, OR2B11, PEX10, CDKN1C, IRGM, ELN, DIRC3, TMEM121, BHLHE41, WNT2B, LOC285593, TTC19, FGF18, CPT1A, YWHAH-AS1, PACS1, KIRREL1, LOC100507501, ACHE, SNX22, ARFRP1, ANKRD53, SLC11A2, CHD1L,
PRSS56, GRM8, RAC3, LYL1, RFESD, RGMA, IDH1, DNAAF2, S100A2, STEAP1B, NR6A1, TESK2, DACT3, POLR3A, EFNB1, HES1, PFKL, PRRT1, FGF11, RTP3, ELOF1, POU2F2
